Gene list: Homocysteine levels
Species: Homo sapiens
Database: Harmonizome dataset GWAS Catalog SNP-Phenotype Associations
Description: A homocysteine measurement is the quantification of homocsyteine in blood or urine and is used in the diagnosis of B12 and/or folate deficiency, and as part of a cardiac risk assessment. (Experimental Factor Ontology, EFO_0004578)
Link: https://www.ebi.ac.uk/gwas/search?query=Homocysteine levels
Set type: phenotype
Association: gene-phenotype associations by manual GWAS curation
Measurement: genetic association by data aggregation from genome-wide association and other genetic association studies

Genes (11):
MTHFR CPS1 CBS NOX4 FANCA MTR TRDMT1 CUBN PRDX1 SLC17A3 GTPBP10
